# mitotic G2/M transition checkpoint

Organism: Homo sapiens
Source: Harmonizome dataset GO Biological Process Annotations 2023
Set type: biological process
Association: gene-biological process associations from curated gene annotations
Measurement: association by literature curation

A cell cycle checkpoint that detects and negatively regulates progression from G2 to M phase as part of a mitotic cell cycle. (Gene Ontology, GO_0044818)

Genes (47):
- ABRAXAS1 (abraxas 1, BRCA1 A complex subunit)
- ATM (ATM serine/threonine kinase)
- BABAM1 (BRISC and BRCA1 A complex member 1)
- BABAM2 (BRISC and BRCA1 A complex member 2)
- BARD1 (BRCA1 associated RING domain 1)
- BLM (BLM RecQ like helicase)
- BRCA1 (BRCA1 DNA repair associated)
- BRSK1 (BR serine/threonine kinase 1)
- CDC14B (cell division cycle 14B)
- CDC6 (cell division cycle 6)
- CDK1 (cyclin dependent kinase 1)
- CDK5RAP3 (CDK5 regulatory subunit associated protein 3)
- CDKN1A (cyclin dependent kinase inhibitor 1A)
- CHEK1 (checkpoint kinase 1)
- CHFR (checkpoint with forkhead and ring finger domains)
- CLSPN (claspin)
- DEPDC1B (DEP domain containing 1B)
- DONSON (DNA replication fork stabilization factor DONSON)
- FOXN3 (forkhead box N3)
- FZR1 (fizzy and cell division cycle 20 related 1)
- HUS1 (HUS1 checkpoint clamp component)
- HUS1B (HUS1 checkpoint clamp component B)
- INIP (INTS3 and NABP interacting protein)
- INTS3 (integrator complex subunit 3)
- MRE11 (MRE11 double strand break repair nuclease)
- MRNIP (MRN complex interacting protein)
- NABP1 (nucleic acid binding protein 1)
- NABP2 (nucleic acid binding protein 2)
- NAE1 (NEDD8 activating enzyme E1 subunit 1)
- NBN (nibrin)
- NOP53 (NOP53 ribosome biogenesis factor)
- ORC1 (origin recognition complex subunit 1)
- PABIR1 (PP2A Aalpha (PPP2R1A) and B55A (PPP2R2A) interacting phosphatase regulator 1)
- PLK1 (polo like kinase 1)
- RAD17 (RAD17 checkpoint clamp loader component)
- RAD50 (RAD50 double strand break repair protein)
- RBBP8 (RB binding protein 8, endonuclease)
- RINT1 (RAD50 interactor 1)
- TAOK1 (TAO kinase 1)
- TAOK2 (TAO kinase 2)
- TAOK3 (TAO kinase 3)
- TICRR (TOPBP1 interacting checkpoint and replication regulator)
- TNFSF13B (TNF superfamily member 13b)
- TOPBP1 (DNA topoisomerase II binding protein 1)
- TRIM39 (tripartite motif containing 39)
- UIMC1 (ubiquitin interaction motif containing 1)
- ZNF830 (zinc finger protein 830)

Link: http://amigo.geneontology.org/amigo/term/GO_0044818
